Organism: Xenopus tropicalis
Source: Gene Ontology annotations
Aspect: biological process
Evidence codes: IEA electronic annotation

Genes annotated directly (2):
- edem2 (ER degradation enhancer, mannosidase alpha-like 2): acts upstream of or within, IEA
- edem1 (ER degradation enhancing alpha-mannosidase like protein 1): acts upstream of or within, IEA

GO term: positive regulation of retrograde protein transport, ER to cytosol
Any process that activates or increases the frequency, rate or extent of retrograde protein transport, ER to cytosol.
Identifier: GO:1904154
Synonyms: positive regulation of protein dislocation from ER; positive regulation of protein retrotranslocation from ER; positive regulation of retrograde protein transport, endoplasmic reticulum to cytosol; up regulation of protein dislocation from ER; up regulation of retrograde protein transport, endoplasmic reticulum to cytosol; up regulation of retrograde protein transport, ER to cytosol
Parent terms: is a positive regulation of protein transport; is a regulation of retrograde protein transport, ER to cytosol
Regulates: positively regulates retrograde protein transport, ER to cytosol
